Set: GOBP_THYMOCYTE_MIGRATION
Species: Homo sapiens
Database: MSigDB 2026.2.Hs, GO biological process
Description: thymocyte migration
Exact source: GO:0072679

Members (6):
ADAM8 AIRE CCL20 CCR2 CCR6 XCL1
